Phenotype: Corner fracture of metaphysis
Species: Homo sapiens
Database: Human Phenotype Ontology gene annotations
Description: Fracture or fragmentation at the lateral portion of the metaphysis of a long bone. The radiographic appearance is that of a small corner of metaphysis separated from the metaphyseal edge by thin linear radiolucency. This feature can be observed in child abuse but fragmented appearance of the metaphysis or facture-like lesions can also be detected in the setting of certain skeletal dysplasias.
Identifier: HP:0003908
Synonyms: Bucket handle fracture; Metaphyseal corner fracture
Parent terms: is a Abnormal metaphysis morphology

Genes with this phenotype in their diseases (2):
- COL2A1 (collagen type II alpha 1 chain): spondylometaphyseal dysplasia, 'corner fracture' type (OMIM:184255); Spondylometaphyseal dysplasia, 'corner fracture' type (ORPHA:93315, very frequent)
- FN1 (fibronectin 1): spondylometaphyseal dysplasia, 'corner fracture' type (OMIM:184255); Spondylometaphyseal dysplasia, 'corner fracture' type (ORPHA:93315, very frequent)
